Relations of Homo sapiens ADRA2A in curated interaction databases, through Pathway Commons

ADRA2A interacts with ADRA2C (IntAct) [PMID 16605244]; ADRB1 (BIND/HPRD) [PMID 12529373]; EIF2B1 (HPRD) [PMID 9235896]; GGA3 (BioGRID) [PMID 26811329]; GNAI1 (HPRD) [PMID 11732925]; GNAI2 (BioGRID/HPRD) [PMID 7887906, 15782186]; GNAO1 (BioGRID/HPRD) [PMID 11732925, 16352729]; GNB1 (BioGRID) [PMID 15782186]; GNG2 (BioGRID) [PMID 15782186]; GRK2 (HPRD) [PMID 7876239]; PPP1R9B (BioGRID) [PMID 11154706]; PRKCD (HPRD) [PMID 11732925]; PSMD2 (IntAct) [PMID 25036637]; SH3GL1 (IntAct/DIP) [PMID 25517094]; SH3GL2 (IntAct/DIP) [PMID 25517094]; SH3GL3 (IntAct/DIP) [PMID 25517094]; SNTA1 (BioGRID) [PMID 15123239]; UCHL1 (BioGRID) [PMID 19477270]; YWHAZ (HPRD) [PMID 10224112].
ADRA2A is in a complex with GRIA2 (CORUM) [PMID 18297054].